Organism: Mus musculus
Source: Alliance of Genome Resources disease annotations
Evidence codes: IEA electronic annotation; TAS traceable author statement

Associated genes (9):
- B4gat1 (beta-1,4-glucuronyltransferase 1): implicated via orthology, IEA based on b4gat1 (Dre)
- Col4a1 (collagen, type IV, alpha 1): implicated, TAS (Col4a1<deltaex40>) PMID:21625620
- Crppa (CDP-L-ribitol pyrophosphorylase A): implicated via orthology, IEA based on crppa (Dre)
- Fkrp (fukutin related protein): implicated via orthology, IEA based on FKRP (Hsa)
- Fktn (fukutin): implicated via orthology, IEA based on FKTN (Hsa)
- Pomgnt1 (protein O-linked mannose beta 1,2-N-acetylglucosaminyltransferase): implicated, TAS (Pomgnt1<tm1Stk>) PMID:19114101; TAS (Pomgnt1<Gt(OST179231)Lex>) PMID:16458488; TAS (Pomgnt1<Gt(OST179231)Lex>) PMID:23454088 | implicated via orthology, IEA based on POMGNT1 (Hsa)
- Pomt1 (protein-O-mannosyltransferase 1): implicated via orthology, IEA based on PMT4 (Sce), POMT1 (Hsa), rt (Dme)
- Pomt2 (protein-O-mannosyltransferase 2): implicated via orthology, IEA based on POMT2 (Hsa), tw (Dme)
- Rxylt1 (ribitol xylosyltransferase 1): implicated via orthology, IEA based on rxylt1 (Dre)

Further genes annotated to more specific terms (6):
- Dag1 (dystroglycan 1)
- Pomgnt2 (protein O-linked mannose beta 1,4-N-acetylglucosaminyltransferase 2)
- Pomk (protein-O-mannose kinase)
- B3galnt2 (UDP-GalNAc:betaGlcNAc beta 1,3-galactosaminyltransferase, polypeptide 2)
- Gmppb (GDP-mannose pyrophosphorylase B)
- Large1 (LARGE xylosyl- and glucuronyltransferase 1)

Disease: Walker-Warburg syndrome
A congenital muscular dystrophy that is characterized by hypotonia, seizures, severe intellectual and developmental disability, eye abnormalities and early death and has material basis in mutations in multiple genes including POMT1, POMT2, ISPD, FKTN, FKRP, and LARGE1.
Identifier: DOID:0050560
Synonyms: alpha dystroglycanopathies; Chemke syndrome; MEB (Muscle-Eye-Brain) Syndrome; Muscle Eye Brain Disease; Muscle-Eye-Brain Diseases; Muscular Dystrophy, Limb-Girdle, Autosomal Recessive, With Mental Retardation
Parent terms: is a congenital muscular dystrophy; is a autosomal recessive disease; is a syndrome; is a Hereditary Eye Diseases; is a Cobblestone Lissencephaly
Child terms with annotated genes: congenital muscular dystrophy-dystroglycanopathy type A (14)
